Organism: Canis lupus familiaris
Source: Gene Ontology annotations
Aspect: molecular function
Evidence codes: IBA biological aspect of ancestor; IEA electronic annotation

Genes annotated directly (1):
- GART (phosphoribosylglycinamide formyltransferase, phosphoribosylglycinamide synthetase, phosphoribosylaminoimidazole synthetase): enables, IEA; IBA

GO term: phosphoribosylamine-glycine ligase activity
Catalysis of the reaction: 5-phospho-D-ribosylamine + ATP + glycine = N(1)-(5-phospho-D-ribosyl)glycinamide + ADP + 2 H+ + phosphate.
Identifier: GO:0004637
Parent terms: is a ligase activity, forming carbon-nitrogen bonds
